Transcription factor: ZNF17 (zinc finger protein 17)
Species: Homo sapiens
Database: ChEA3 tissue library, osteoblast
Content: genes co-expressed with the factor in samples of this tissue

Co-expressed genes (300):
DOP1A, ZNF615, NF1, SCAF11, RALGAPA1, ZNF624, ARHGEF12, MON2, FRS2, BMPR1A, TNKS2, SERAC1, TRAPPC11, NHLRC2, FBXO3, UBE4A, MED13, SETX, HYCC2, ZNF548, ZNF304, ZNF510, ZNF491, ATP11B, EBLN2,
ZNF776, ZYG11B, MAN1A2, ATAD2B, ZKSCAN8, LPGAT1, USP34, ANKRD18EP, CAPN7, HECTD1, ZNF398, SNRK, TTBK2, ZBTB10, SOS2, USP38, ZNF441, DMXL1, ZNF800, SGMS2, CTNNA1, BRD10, ZNF436, VPS50, ARMCX5,
RBM12, XRN1, DPP8, ZBTB5, WDR35, ZNF12, PTAR1, LNPEP, PEX1, SHPRH, ZSCAN23, ZNF354C, RP11-113D6.10, VPS13B, FBXW11, OR2C3, MRPS31P5, SLC30A4, ZNF81, USP9X, TGFBR1, SCAF8, TRAPPC8, SMAD4, ZBTB11,
HCFC2, UBR2, ELK4, RAB3GAP1, ZXDB, MORC3, SLC9A6, ASB7, WDR11, CAND1, NOTCH2, UBXN7, REV1, SNX14, GAB1, SPAST, RNF19A, PIKFYVE, ETAA1, SLC38A2, GAPVD1, CPLANE1, TAOK1, YTHDC2, GSK3B,
DENND1B, CMTR2, ZRANB1, NUFIP2, INPP4A, ATG2B, COG3, MIER3, ZC3H11A, RNF139, MYNN, BMS1P2, ASB8, CMTM4, SNX13, ZNF148, USP45, ZNF112, NCKAP1, THADA, JMY, DCAF17, PHKB, ULK2, TBC1D12,
RNF180, LINS1, MYO1E, MED23, CPNE3, ZNF623, ZBTB33, LMBR1, IARS1, CDH11, ZNF573, ANKRD50, TMEM106B, BLTP1, LATS1, SPTAN1, ZNF75D, RALGAPB, ZBTB37, PDE5A, VPS13D, ACAP2, TRIM33, LCA5, BAG5,
CSPP1, KIDINS220, VPS13A, MICU3, TRIM13, KMT2C, PDZD8, MPDZ, BMPR2, MKLN1, PCNX1, B3GALNT2, SGMS1, MIB1, ANKIB1, INO80D, CENPC, MIA3, SLC35F4, PPM1A, TEX35, ZMYM5, FEM1B, ZNF221, DPY19L1P1,
POLK, ZNF772, PDS5A, USP24, PLEKHM3, DICER1, UBN2, N4BP2, WASHC4, FOXJ3, ESYT2, VWA8, RBM12B, ZNF529, BMS1P4, IFT70B, TMCC1, ZMYM2, BPTF, SLC30A7, PLEKHA8, ZNF134, FBXL17, RANBP2, SEL1L,
ZNF33A, RAB30, ZMYM4, SPG11, VPS54, PIK3R4, SETD2, ECPAS, TEAD1, PARGP1, IDE, TECRL, LONP2, KLHL9, PRKAR1A, MARCHF7, RP11-295P9.13, S100PBP, DENND4C, DNAJB14, LRRC37A16P, ZNF671, C4orf17, SMG1, FAT4,
MTDH, EPS15, ITCH, ITSN2, RIPK1, OPRM1, BTAF1, STAM2, EPM2AIP1, SKIC3, MFAP3, GNAQ, FHIP2A, TDRD3, PP2D1, KIAA0232, DDX6, ZNF225, SNX30, SYDE2, ZNF484, UBR5, ZNF708, RAB11FIP1P1, WDR7,
CFAP97, KCNIP4, PHF20L1, ANKRD13C, ALPK2, OTULIN, ZDHHC17, UBR1, FGF14, FBN1, CASD1, TMED10, SIKE1, FAM13B, AP4E1, SEC31A, EML4, FER, RB1CC1, TRAPPC10, CLIP4, FAM185A, TPP2, WDFY3, MIER1,
EXOC8, RIMKLB, ZNF287, ERCC6L2, PHACTR2, INVS, CLDN18, RP11-274B21.1, AFTPH, RCOR3, ACSL3, TRPC1, PTPRG, PEAK1, ZNF879, RPS6KC1, LASP1NB, ARHGAP12, ZNF566, ANKRD36, TMEM168, RBMS3, DPY19L4, FCHO2, ZNF417
